GO term: poly(G) binding
Species: Drosophila melanogaster
Database: Gene Ontology annotations
Description: Binding to a sequence of guanine residues in an RNA molecule.
Identifier: GO:0034046
Synonyms: poly(G) binding, within an RNA molecule; poly(rG) binding
Parent terms: is a poly-purine tract binding
Aspect: molecular function
Evidence codes: IBA biological aspect of ancestor

Genes annotated directly (3):
- Hrb87F (Heterogeneous nuclear ribonucleoprotein at 87F): enables, IBA
- Hrb27C (Heterogeneous nuclear ribonucleoprotein at 27C): enables, IBA
- Hrb98DE (Heterogeneous nuclear ribonucleoprotein at 98DE): enables, IBA
